Gene list: hsa-miR-4536
Species: Homo sapiens
Database: Harmonizome dataset TargetScan Predicted Conserved microRNA Targets
Link: http://www.targetscan.org/cgi-bin/targetscan/vert_70/targetscan.cgi?mirg=hsa-miR-4536
Set type: microRNA
Association: target gene-microRNA associations predicted using conserved miRNA seed sequences
Measurement: association by computational motif search

Genes (104):
ELMOD2, CHKA, TBCEL, PPIL6, MSC, WBP4, RGS3, ARLN, NYX, IQCK, LINGO2, DNAJB5, MMP14, OCLN, H3-3B, CLDND1, KLF12, CCNYL1, GNAL, STAG3L4, FOXF2, SNCA, SHTN1, SLC12A6, CISD1,
NFIA, SLC25A1, DNMT3A, CUL3, HMOX2, CLINT1, OSBPL8, CENPB, EGR2, ARPP21, IL33, GRIK2, PARD3B, ZC3H7B, FOXP1, NFASC, SHISA3, YTHDF3, NTN4, SNX18, PGBD5, YAF2, TRIM39, RBMS3, STARD13,
KCNAB1, TRIM67, CUX1, HDAC4, AGFG1, MYLK, IPPK, RUNX1, TRIM3, DCUN1D4, TENT4A, ARL5B, SLC25A53, ZNF608, UNC5D, CHSY3, ME2, CLIP4, ADIPOR2, LAMTOR3, SERP1, BCLAF1, SENP1, PRRC2C, ACVRL1,
PHLPP2, WNK3, GGCX, SLAIN2, TFRC, SCN3A, RBBP4, NEGR1, SCN2A, FBRS, PLXNA4, NFAT5, AP3M1, ARID2, MAF, BNC2, RBM8A, FLVCR1, ACVR2B, SMAD4, STRN, HAPLN4, RAB5B, GREM1, CAPRIN1,
TENT4B, RUNX1T1, TRPS1, XYLT1
